p65relaser276
Homo sapiens, Harmonizome dataset GeneRIF Biological Term Annotations

Set type: biological term
Association: gene-biological term associations from literature-supported statements describing functions of genes
Measurement: association by literature curation

Genes (7):
MAP2K1, MAP2K2, MAPK1, MAPK3, NFKB1, RELA, RPS6KA5
